# tRNA-type intron splice site recognition and cleavage

Organism: Rattus norvegicus
Source: Gene Ontology annotations
Aspect: biological process
Evidence codes: IBA biological aspect of ancestor; IEA electronic annotation; ISO sequence orthology

RNA processing that begins when the tertiary structure of a tRNA type intron is recognized, and ends when the endonucleolytic cleavage of the RNA at both the 5' and 3' splice sites occurs.

Genes annotated directly (5):
- Clp1 (cleavage factor polyribonucleotide kinase subunit 1): involved in, IEA; ISO
- Tsen15 (tRNA splicing endonuclease subunit 15): involved in, IEA; ISO
- Tsen2 (tRNA splicing endonuclease subunit 2): involved in, IBA; ISO
- Tsen34 (tRNA splicing endonuclease subunit 34): involved in, IEA; ISO
- Tsen54 (tRNA splicing endonuclease subunit 54): involved in, ISO

Identifier: GO:0000379
Parent terms: is a RNA processing; part of tRNA splicing, via endonucleolytic cleavage and ligation
